# dimethylallyl diphosphate biosynthetic process

Organism: Bos taurus
Source: Gene Ontology annotations
Aspect: biological process
Evidence codes: IEA electronic annotation

The chemical reactions and pathways resulting in the formation of dimethylallyl diphosphate.

Genes annotated directly (1):
- IDI1 (isopentenyl-diphosphate delta isomerase 1): involved in, IEA

Identifier: GO:0050992
Synonyms: dimethylallyl diphosphate anabolism; dimethylallyl diphosphate biosynthesis; dimethylallyl diphosphate formation; dimethylallyl diphosphate synthesis; dimethylallyl pyrophosphate biosynthesis; dimethylallyl pyrophosphate biosynthetic process
Parent terms: is a phospholipid biosynthetic process; is a dimethylallyl diphosphate metabolic process
